# 19967557-Table3

Organism: Homo sapiens
Source: Harmonizome dataset GeneSigDB Published Gene Signatures
Set type: PubMedID
Association: gene-PubMedID associations by PubMedID of publication reporting gene signature
Measurement: association by data aggregation

Genes (22):
ABCB1 ACO1 ELMO1 ENTPD1 ERF GNE GNGT2 MT1P3 N4BP2L1 NNMT PIP5K1B PRPF38B SGSM2 SHC1 SMARCA2 SMARCD3 TIMP1 TNFRSF1A TRIM68 USP12 USP25 UTRN

Study: PMID:19967557
Link: http://genesigdb.org/genesigdb/signaturedetail.jsp?signatureId=19967557-Table3
